Disease: acute retinal necrosis syndrome
Species: Homo sapiens
Database: Rat Genome Database disease ontology annotations
Description: Mild to fulminant necrotizing vaso-occlusive retinitis associated with a high incidence of retinal detachment and poor vision outcome.
Identifier: DOID:3611
Synonyms: acute retinal necroses; acute retinal necrosis
Parent terms: is a retinitis
Evidence codes: IAGP association of genotype and phenotype; IEP expression pattern; ISO sequence orthology

Genes annotated directly (3):
- HLA-B (major histocompatibility complex, class I, B): IAGP PMID:2801857
- IFNG (interferon gamma): IEP PMID:12928903
- ITGA2 (integrin subunit alpha 2): ISO PMID:19387084
